GO term: translation release factor activity, codon nonspecific
Species: Pseudomonas aeruginosa PAO1
Database: Gene Ontology annotations
Description: A translation release factor that is not specific to particular codons; binds to guanine nucleotides.
Identifier: GO:0016150
Parent terms: is a translation release factor activity
Aspect: molecular function
Evidence codes: IBA biological aspect of ancestor

Genes annotated directly (1):
- prfC (peptide chain release factor 3): enables, IBA
